# mitochondrial small ribosomal subunit binding

Organism: Schizosaccharomyces pombe
Source: Gene Ontology annotations
Aspect: molecular function
Evidence codes: IMP mutant phenotype

Binding to a mitochondrial small ribosomal subunit.

Genes annotated directly (1):
- mrh5 (RNA helicase): enables, IMP PMID:34634819

Identifier: GO:0180065
Synonyms: mtSSU binding
Parent terms: is a mitochondrial ribosome binding
